# high-density lipoprotein particle assembly

Organism: Xenopus tropicalis
Source: Gene Ontology annotations
Aspect: biological process
Evidence codes: IBA biological aspect of ancestor

The non-covalent aggregation and arrangement of proteins and lipids to form a high-density lipoprotein particle.

Genes annotated directly (1):
- apom (apolipoprotein M): involved in, IBA

Identifier: GO:0034380
Synonyms: HDL assembly
Parent terms: is a plasma lipoprotein particle assembly
